Organism: Caenorhabditis elegans
Source: Gene Ontology annotations
Aspect: cellular component
Evidence codes: IBA biological aspect of ancestor; IMP mutant phenotype

Genes annotated directly (4):
- cle-1 (Collagen alpha-1(XVIII) chain;Endostatin domain-containing protein;Fibronectin type-III domain-containing protein): part of, IBA
- emb-9 (Collagen alpha-1(IV) chain): part of, IBA
- let-2 (Collagen alpha-2(IV) chain): part of, IMP PMID:7691828
- col-135 (COLlagen): part of, IBA

GO term: collagen type IV trimer
A collagen heterotrimer containing type IV alpha chains; [alpha1(IV)]2alpha2(IV) trimers are commonly observed, although more type IV alpha chains exist and may be present in type IV trimers; type IV collagen triple helices associate to form 3 dimensional nets within basement membranes.
Identifier: GO:0005587
Parent terms: is a network-forming collagen trimer; part of chicken-wire-like collagen network
